Organism: Rattus norvegicus
Source: Gene Ontology annotations
Aspect: biological process
Evidence codes: IEA electronic annotation; ISO sequence orthology; ISS sequence or structural similarity

Genes annotated directly (7):
- Efcab7 (EF-hand calcium binding domain 7): involved in, IEA; ISO
- Fuz (fuzzy planar cell polarity protein): acts upstream of or within, ISO | involved in, ISS; ISO
- Ift122 (intraflagellar transport 122): involved in, IEA
- Ift81 (intraflagellar transport 81): involved in, ISS; ISO
- Rab23 (RAB23, member RAS oncogene family): acts upstream of or within, ISO | involved in, IEA
- Intu (inturned planar cell polarity protein): acts upstream of or within, ISO | involved in, ISS; ISO
- Actrt1 (actin-related protein T1): involved in, ISS; ISO

Genes annotated directly: acts upstream of or within, ISO (16):
- Gli2 (GLI family zinc finger 2)
- Fgfr2 (fibroblast growth factor receptor 2)
- Gli3 (GLI family zinc finger 3)
- Ttbk2 (tau tubulin kinase 2)
- Arl6 (ARF like GTPase 6)
- C2cd3 (C2 domain containing 3 centriole elongation regulator)
- Tulp3 (TUB like protein 3)
- Ift172 (intraflagellar transport 172)
- Cplane2 (ciliogenesis and planar polarity effector complex subunit 2)
- Ift140 (intraflagellar transport 140)
- Mks1 (MKS transition zone complex subunit 1)
- Ttc21b (tetratricopeptide repeat domain 21B)
- Tctn1 (tectonic family member 1)
- Rpgrip1l (Rpgrip1-like)
- Cdk20 (cyclin-dependent kinase 20)
- Fgf10 (fibroblast growth factor 10)

Genes annotated directly: involved in, ISO (6):
Rora, Gas1, Wdr11, Zic1, Fbxl17, Iqce

Further genes annotated to more specific terms (94):
- Tedc1 (tubulin epsilon and delta complex 1)
- Fgfr3 (fibroblast growth factor receptor 3)
- Gpc3 (glypican 3)
- Scube3 (signal peptide, CUB domain and EGF like domain containing 3)
- Sall3 (spalt-like transcription factor 3)
- Arrb2 (arrestin, beta 2)
- Setd7 (SET domain containing 7, histone lysine methyltransferase)
- Isl1 (ISL LIM homeobox 1)
- Hsd11b2 (hydroxysteroid 11-beta dehydrogenase 2)
- Armc9 (armadillo repeat containing 9)
- Scube1 (signal peptide, CUB domain and EGF like domain containing 1)
- Mgrn1 (mahogunin ring finger 1)
- Mosmo (modulator of smoothened)
- Glis2 (GLIS family zinc finger 2)
- Mir29a (microRNA 29a)
- Scube2 (signal peptide, CUB domain and EGF like domain containing 2)
- Prkacb (protein kinase cAMP-activated catalytic subunit beta)
- Sall1 (spalt-like transcription factor 1)
- Ift54 (intraflagellar transport 54)
- Ptch1 (patched 1)
- Por (cytochrome p450 oxidoreductase)
- Btrc (beta-transducin repeat containing E3 ubiquitin protein ligase)
- Foxa2 (forkhead box A2)
- Txndc15 (thioredoxin domain containing 15)
- Ctnna1 (catenin alpha 1)
- Shox2 (SHOX homeobox 2)
- Serpine2 (serpin family E member 2)
- Grk2 (G protein-coupled receptor kinase 2)
- Mir7b (microRNA 7b)
- Tmed2 (transmembrane p24 trafficking protein 2)
- Evc (EvC ciliary complex subunit 1)
- Gpr161 (G protein-coupled receptor 161)
- Prkcd (protein kinase C, delta)
- Dyrk2 (dual specificity tyrosine phosphorylation regulated kinase 2)
- Hhat (hedgehog acyltransferase)
- Sfrp1 (secreted frizzled-related protein 1)
- Rb1 (RB transcriptional corepressor 1)
- Cdk1 (cyclin-dependent kinase 1)
- Dcdc2a (doublecortin domain containing 2a)
- Cibar1 (CBY1 interacting BAR domain containing 1)
- Gpr37l1 (G protein-coupled receptor 37-like 1)
- Prrx1 (paired related homeobox 1)
- Dync2h1 (dynein cytoplasmic 2 heavy chain 1)
- Stk36 (serine/threonine kinase 36)
- Ccdc66 (coiled-coil domain containing 66)
- Herc4 (HECT and RLD domain containing E3 ubiquitin protein ligase 4)
- Smo (smoothened, frizzled class receptor)
- Cdon (cell adhesion associated, oncogene regulated)
- Ulk3 (unc-51 like kinase 3)
- Kctd11 (potassium channel tetramerization domain containing 11)
- Tmem216 (transmembrane protein 216)
- Rack1 (receptor for activated C kinase 1)
- Ndst1 (N-deacetylase and N-sulfotransferase 1)
- Kctd21 (potassium channel tetramerization domain containing 21)
- Mapk1 (mitogen activated protein kinase 1)
- Tubd1 (tubulin, delta 1)
- Ulk4 (unc-51 like kinase 4)
- Ubr5 (ubiquitin protein ligase E3 component n-recognin 5)
- Wnt7b (Wnt family member 7B)
- Ncoa2 (nuclear receptor coactivator 2)
- Megf8 (multiple EGF-like-domains 8)
- Foxa1 (forkhead box A1)
- Skor2 (SKI family transcriptional corepressor 2)
- Boc (BOC cell adhesion associated, oncogene regulated)
- Vcp (valosin-containing protein)
- Kctd6 (potassium channel tetramerization domain containing 6)
- Shh (sonic hedgehog signaling molecule)
- Uchl5 (ubiquitin C-terminal hydrolase L5)
- Cd3e (CD3 epsilon subunit of T-cell receptor complex)
- Ttc23 (tetratricopeptide repeat domain 23)
- Drc4 (dynein regulatory complex subunit 4)
- Prrx2 (paired related homeobox 2)
- Dlg5 (discs large MAGUK scaffold protein 5)
- Smurf2 (SMAD specific E3 ubiquitin protein ligase 2)
- Tedc2 (tubulin epsilon and delta complex 2)
- Rab34 (RAB34, member RAS oncogene family)
- Runx2 (RUNX family transcription factor 2)
- Fgf9 (fibroblast growth factor 9)
- Prkaca (protein kinase cAMP-activated catalytic subunit alpha)
- Ptch2 (patched 2)
- Kctd1 (potassium channel tetramerization domain containing 1)
- Pdcl (phosducin like)
- Gorab (golgin, RAB6-interacting)
- Sufu (SUFU negative regulator of hedgehog signaling)
- Hhip (Hedgehog-interacting protein)
- Chsy1 (chondroitin sulfate synthase 1)
- Kif7 (kinesin family member 7)
- Arrb1 (arrestin, beta 1)
- Smurf1 (SMAD specific E3 ubiquitin protein ligase 1)
- Kif3a (kinesin family member 3a)
- Rfx4 (regulatory factor X4)
- Cyp27a1 (cytochrome P450, family 27, subfamily a, polypeptide 1)
- Gsk3b (glycogen synthase kinase 3 beta)
- Wnt9a (Wnt family member 9A)

GO term: regulation of smoothened signaling pathway
Any process that modulates the frequency, rate or extent of smoothened signaling.
Identifier: GO:0008589
Synonyms: regulation of hedgehog signaling pathway; regulation of hh signaling pathway; regulation of smoothened signalling pathway
Parent terms: is a regulation of signal transduction
Regulates: regulates smoothened signaling pathway
Child terms with annotated genes: negative regulation of smoothened signaling pathway (46); positive regulation of smoothened signaling pathway (60); regulation of smoothened signaling pathway involved in dorsal/ventral neural tube patterning (1)
